regulation of mitotic nuclear division
Sus scrofa, Gene Ontology annotations

Any process that modulates the frequency, rate or extent of mitosis.

Identifier: GO:0007088
Synonyms: regulation of mitosis
Parent terms: is a regulation of mitotic cell cycle; is a regulation of cell cycle process; is a regulation of nuclear division
Regulates: regulates mitotic nuclear division
Child terms with annotated genes: negative regulation of mitotic nuclear division (27); positive regulation of mitotic nuclear division (27); regulation of mitotic cell cycle spindle assembly checkpoint (19)
Aspect: biological process
Evidence codes: IBA biological aspect of ancestor; IEA electronic annotation

Genes annotated directly (3):
- MKI67 (marker of proliferation Ki-67): involved in, IBA
- CDCA2 (cell division cycle associated 2): involved in, IBA
- RGS22 (regulator of G protein signaling 22): involved in, IEA; IBA

Genes annotated directly: involved in, IEA (6):
- PDXP (pyridoxal phosphatase)
- RCC1 (regulator of chromosome condensation 1)
- FBXO5 (F-box protein 5)
- OBSL1 (obscurin like cytoskeletal adaptor 1)
- FBXW5 (F-box and WD repeat domain containing 5)
- CAV2 (caveolin 2)

Genes annotated directly: involved in, IBA; IEA (4):
BORA CCDC8 CUL7 CUL9

Further genes annotated to more specific terms (65):
CD28, PRODH2, LOC100626661, DMRT1, SKA1, INS, PDGFB, TGFA, LOC100625764, BUB3, USP44, ANAPC7, LOC110255302, TOM1L2, ANAPC11, BUB1, HASPIN, NME6, EGF, ANAPC15, LOC100520426, BIRC5, MAD2L1BP, BUB1B, ATM,
EDN1, NDC80, TOM1L1, UBE2C, RAD21, PRP4K, ZWINT, LRP5, ZWILCH, TRIP13, ZNF207, PDGFRB, EREG, CDC23, GEN1, NUP62, ANAPC5, MAD2L1, EPGN, PLK1, LOC100739557, DYNC1LI1, CDK5RAP2, KLHL22, IK,
LOC110255326, BMP7, MAD1L1, TEX14, CUL3, RB1, NSMCE2, CHEK1, CDC16, ZW10, IGF2, SKA3, IL1A, SPDL1, XRCC3
